# histone pre-mRNA 3'end processing complex

Organism: Drosophila melanogaster
Source: Gene Ontology annotations
Aspect: cellular component
Evidence codes: IBA biological aspect of ancestor; IDA direct assay

A ribonucleoprotein that binds to specific sites in, and is required for cleavage of, the 3'-end of histone pre-mRNAs. The complex contains the U7 snRNP and additional proteins, including the stem-loop binding protein (SLBP) and the exonuclease 3'hExo/Eri-1.

Genes annotated directly (3):
- FLASH (FLICE-associated huge protein): part of, IDA PMID:21525146
- Lsm11 (Lsm11): part of, IDA PMID:21525146
- Slbp (Stem-loop binding protein): part of, IBA

Identifier: GO:0071204
Synonyms: histone 3'end pre-mRNA complex
Parent terms: is a nuclear protein-containing complex; is a ribonucleoprotein complex
